Lung A-549 BTO:0000018 A549 R3
Homo sapiens, Enrichr library ProteomicsDB 2020

Set type: proteins with high abundance in a cell line or tissue by mass spectrometry
Resource: https://www.proteomicsdb.org/

Genes (524):
PKP4, VLDLR, SLC16A2, KRT8, WWOX, HEXIM2, INO80E, ZBTB35, TACC2, PPP1R9A, TNRC6A, TRIM56, SHANK2, YLPM1, PLCD3, ATXN2, RNF216, IGSF3, ADAM9, ITGB5, LEPROTL1, CEP112, CEBPB, ZMIZ1, SLC16A1,
RAB34, PMS2P11, COX7B, CCNL1, LTBR, UBE2M, CHP1, SLC30A5, PTMS, WWC3, CDCA3, AFAP1L2, SNRNP70, SH2B1, ZBTB2, LMTK2, SLC39A6, ERF, CYBRD1, SIPA1L3, EPHA2, EPN2, PSMA2, ZNF346, LPIN1,
AKR1B1, HMOX1, USP33, PLSCR1, FLRT3, ULK1, EHBP1, PDCD5, H1-3, AKR1B10, BANF1, DLG5, PHLDB2, AP5S1, ATP2A2, PGAM5, POLR2I, THADA, WASF1, SYNM, SNX14, ANKRD50, SIK2, TNFSF13, PSENEN,
NCOR2, MED16, REST, INO80C, TRAM1, ATP12A, SF3B4, OCC1, LPIN2, NIPA1, WWTR1, PTGR1, MRPS18A, HSPA2, EXOC6, BCAP31, HCFC2, PLXNA2, TBX3, KANSL1, RPS11, RDX, PVR, CDK16, MTUS1,
INA, DTWD2, KAT2A, GPATCH2, AIFM1, POMGNT1, TPCN1, ACTR6, ZFYVE16, BLOC1S2, GOLGA4, RNF170, HPS5, TIMM10, XIAP, AHNAK2, PHF5A, ALDH3A1, STEAP1, ANGEL2, USP40, KDM6A, TRERF1, CHPF2, IL18R1,
NFIC, DCUN1D4, SMAD3, TRMT13, TKT, UBIAD1, FDX1, SENP6, TMEM205, HMGB3, PDE4D, EMC8, DYNLT3, RNASEH1, IGF1R, DTX2, AKAP10, TNS4, SUMO2, CNEP1R1, NQO2, PCNA, TTC13, E2F3, NFIA,
VPS37A, NDEL1, LACTB2, CLPTM1, CBFA2T2, UGDH, C5orf24, FRA10AC1, RGL2, SCD5, ING4, UNC93B1, TMED3, YWHAZ, PHF12, TBC1D8, TCF12, SUFU, TMEM230, RBM14, IFT140, EZR, TPM2, CSRP1, PLEC,
SLC7A5, RPS21, UQCRH, ABI2, TRIM47, IGBP1, SUPT7L, AJUBA, APMAP, TPM3, RBM4B, EML1, FLNA, ATRN, CBX8, RXRB, NSFL1C, MBOAT7, CAMLG, MLPH, NRP2, RAI1, ABCC1, TMEM106B, MPRIP,
SECISBP2, MAML1, CTSL, CNP, ARFIP2, SFXN1, TSPYL1, PDLIM5, FLNB, WDR83, RUVBL2, C5orf15, RAN, KIFC3, TFPI2, ANXA4, TTC21B, PPP1R14B, FBXO11, ZDHHC5, CRIM1, NIPSNAP2, MGRN1, IL6ST, POLR1G,
CBX4, CLMN, NRCAM, SRSF8, CDS2, PINX1, CASZ1, EXOSC1, MRM1, BARD1, PYGO2, FBL, CSPP1, COX4I1, POLDIP2, DPM3, MEMO1, SF1, MYO9A, COX20, ATP13A3, TUT4, ERH, TEX264, H1-4,
PHB2, MACO1, ATP2B1, NUMB, EMD, GTPBP8, RPL26L1, MAP7D2, SPATS2, RCCD1, COX5B, NUMBL, MTG1, LAMB1, DNAJA1, HPGD, AKAP1, ZMYM1, USP3, CMC1, RPL29, CYB561D2, ITPKC, SPINT2, MBTPS1,
NSD2, TMEM102, PRR12, HACD2, SREBF2, ZDHHC17, TPM1, MSRB3, SLC20A1, RPL8, ITGB8, MUL1, SFXN4, PTDSS2, GTF2IRD1, LRP10, CLTA, GNAI1, R3HCC1L, ATP5F1D, ABCA3, MTRF1L, CELSR1, PSMD4, SSBP1,
CABP7, NDUFA1, PALS1, AP1AR, GNG12, NDUFS6, PKD2, RPS27, ZNF146, TCP11L1, GZF1, GALNT10, TIMCC, CAV1, POM121C, LASP1, SRSF3, CEP192, TMEM161B, CNTN1, MELK, RPS27L, TMEM50A, CENPX, FAAP100,
CAMSAP2, RPS20, ARHGAP5, GPATCH1, BTN2A1, DNAJC1, HNRNPUL1, LUZP1, XPA, BUB3, SLC23A2, SRSF7, MANSC1, ATAD5, SEL1L3, NOP10, RBMS2, LARP6, KIAA0319L, CD99L2, THTPA, KIAA1191, PIR, BASP1, ABCC3,
FAM107B, IRS1, TNRC6C, GRB10, ZEB1, ERLIN1, MID1, TGFB2, CPNE2, TBCA, NQO1, CAAP1, RBM4, ARB2A, ZNF280C, EGLN1, DPAGT1, KIF23, RPL26, FCER1G, MCM10, ITGB1, KCTD3, RANGRF, KIDINS220,
SETD7, JAG1, STK32C, MPZL1, RBMX, ERGIC1, DIP2A, VANGL1, MACF1, MYO15B, FADS1, LAMA5, TBCB, C1GALT1C1, TANC2, TTC28, WDR73, RPAP2, IGFBP4, RPS28, NOP16, GATC, AP4S1, TGM2, TNRC18,
LIMCH1, DAP, BCOR, HGD, PRKD1, SLC5A6, CCND3, DTYMK, REEP4, C2orf76, ADCK5, SNIP1, CPS1, PEX13, CD151, TWF1, YIPF5, SLC4A2, LATS1, FAM50A, ECT2, AMOTL2, WDR45, ANKIB1, SRSF6,
ARHGAP21, EVI5, SCML2, GOLGA1, TMT1B, NTAQ1, CLSPN, CTCF, PALLD, GPRC5B, EIF2S3, NPC1L1, TNS3, TMSB4X, MGST2, TMCC1, PPP1R35, AXL, MTHFS, BCAR3, CCNYL1, CAST, MAP1B, ACOT9, PLEKHA7,
TRUB2, PSMB5, LRRC8A, RNF7, STXBP4, ANTXR1, SLC30A1, ITPRIP, AMZ2, IFT172, VAMP5, PTGES, AKR1C3, TMEM237, ANXA13, EGFR, SQSTM1, PLOD2, POLR1H, PRKDC, KIRREL1, LIN9, NPTN, DYNC2LI1, FOXJ3,
PFKFB3, USP54, KCTD5, HMG20B, DIABLO, RPS14, PLEKHG3, CCDC85C, H1-2, POLI, DENR, PON2, G6PD, YWHAG, MMADHC, NAF1, MTCL2, PDZD8, RCN1, ADAM15, SPTLC1, DCBLD2, KRT18, SRGAP1, RPL17,
METTL9, LYST, STARD13, INO80B, ETV3, SLC20A2, FXR2, SLC2A6, RBL1, SLC35F2, CDC42EP4, CDR2L, FANCA, SPDL1, YIF1B, ITGA3, CUEDC1, TSPAN13, SF3A3, SHKBP1, USP12, MRPL14, KCTD15, NHERF2
